Gene-disease associations from all sources, text mining included, DisGeNET
Organism: Homo sapiens
Each line gives the genes, then the name.

INO80D -> Hypoplasia of aorta
SALL4 -> Hypoplasia of deltoid muscle
ADNP -> Hypoplasia of facial musculature
LMX1B, SF3B4, SETBP1 -> Hypoplasia of first ribs
FLT4 -> Hypoplasia of lymphatic vessels
EDN1, GNAI3, PLCB4, SCN4A -> Hypoplasia of mandibular condyle
ATR -> Hypoplasia of proximal fibula
ATR, RBM10 -> Hypoplasia of proximal radius
DVL3 -> Hypoplasia of right heart
GATA6, MMP21, FGF10, FGFR2 -> Hypoplasia of right ventricle
FLNB, SIX6, SOX2, INPP5E, DDRGK1 -> Hypoplasia of spine
KCNH1 -> Hypoplasia of terminal phalanges
MANBA, SLC25A24, DIS3L2 -> Hypoplasia of the abdominal wall musculature
GRIP1, MBTPS2, WNT4, MKS1 -> Hypoplasia of the bladder
HDAC6 -> Hypoplasia of the calcaneus
LAMB2 -> Hypoplasia of the ciliary body
GLI3, NEK1, PRRX1, SF3B4, SETBP1 -> Hypoplasia of the epiglottis
WNT3, DHH, DCAF17 -> Hypoplasia of the fallopian tube
SLC26A2, IDUA, IFNGR1, POP1 -> Hypoplasia of the femoral head
FGFR1, ALX1 -> Hypoplasia of the frontal bone
FGF10, FGFR3, FGFR2 -> Hypoplasia of the lacrimal punctum
TBX4 -> Hypoplasia of the lesser trochanter
PDE4D, PRKAR1A, USH1G -> Hypoplasia of the nasal bone
POLR2F, SOX10, TUBB3, SMCHD1, ZSWIM6 -> Hypoplasia of the olfactory bulb
TCOF1 -> Hypoplasia of the pharynx
SRD5A3, GHRHR, PITX2, POU1F1, SLC20A1 -> Hypoplasia of the pituitary gland
GLI2, PTCH1, SMOC1 -> Hypoplasia of the premaxilla
DYNC2H1, UBR1 -> Hypoplasia of the primary teeth
PHF6 -> Hypoplasia of the prostate
FKTN -> Hypoplasia of the pyramidal tract
POMGNT1 -> Hypoplasia of the retina
SOX10, SEMA3E, CHD7 -> Hypoplasia of the semicircular canal
IFIH1 -> Hypoplasia of the tooth germ
VRK1 -> Hypoplasia of the ventral pons
RPL26 -> Hypoplasia or aplasia of radius, unilateral
NOTCH2 -> Hypoplastic 5th lumbar vertebrae
ARSB, COL2A1, GLB1, DYM -> Hypoplastic acetabulae
TBR1, PAX6 -> Hypoplastic anterior commissure
TBL1XR1 -> Hypoplastic areola
SLC26A2, FLNB, SOX9, HAAO, TRPV4 -> Hypoplastic cervical vertebrae
